stabilization of membrane potential
Drosophila melanogaster, Gene Ontology annotations

The accomplishment of a non-fluctuating membrane potential, the electric potential existing across any membrane arising from charges in the membrane itself and from the charges present in the media on either side of the membrane.

Identifier: GO:0030322
Parent terms: is a regulation of membrane potential
Aspect: biological process
Evidence codes: IGI genetic interaction

Genes annotated directly (3):
- Galphaq (G protein alpha subunit q): involved in, IGI with Itpr PMID:16899722
- Itpr (Inositol 1,4,5,-trisphosphate receptor): involved in, IGI with Galphaq PMID:16899722
- SERCA (Sarco/endoplasmic reticulum Ca(2+)-ATPase): involved in, IGI with Galphaq, Plc21C, Itpr PMID:16899722
